Gene list: failure to thrive
Species: Homo sapiens
Database: Harmonizome dataset HPO Gene-Disease Associations
Description: Failure to thrive (FTT) refers to a child whose physical growth is substantially below the norm. (Human Phenotype Ontology, HP_0001508)
Link: http://compbio.charite.de/hpoweb/showterm?id=HP:0001508
Set type: phenotype
Association: gene-phenotype associations by mapping disease genes to disease phenotypes
Measurement: association by data aggregation

Genes (332):
BAAT, ASL, EPHX1, NDUFS8, RBCK1, RAB3GAP1, GLYCTK, ORAI1, LRPPRC, IGHMBP2, GALC, ADK, IL21, OTC, SPINK5, COX10, DPM1, SNAP29, SLC25A13, ABCB11, NUP62, NDUFA11, ASS1, STT3B, ORC4,
COX20, ACSF3, NDUFB3, CLCNKB, PNPO, UMPS, COL6A3, ATPAF2, SMARCA2, LAMA3, HSD17B4, JAK3, IL2RG, AHCY, SLC46A1, EPCAM, FBXL4, DYRK1A, SUCLG1, MPI, NDN, CYP24A1, SLC6A8, COG4, MGAT2,
RPS19, SLC39A4, AUH, SLC22A5, NDUFS7, NDUFAF4, TJP2, GNPTAB, ORC6, ABCD3, LAMB3, NDUFV2, TRAC, LTC4S, SLC34A3, NFU1, CA12, CFTR, NFIX, PEX7, IKBKB, GATA6, MRPL3, LRBA, STT3A,
SNRPN, TMEM165, PEX1, RFXANK, SARS2, IGHM, GALE, MCEE, MVK, SLC2A2, HRAS, MTRR, ARFGEF2, ACTA1, RFX5, DPYD, HCFC1, MMUT, PRF1, CD3D, MYH3, JAG1, SLC10A2, RIT1, TMPRSS15,
CYP2R1, MCCC1, ALDH18A1, PRSS1, NDUFA1, MTRFR, RAG2, MTO1, SNX10, ORC1, GCDH, PYCR1, CTNS, SOX9, RAG1, LIPA, B4GALT7, GBE1, ATP6V0A2, HPD, GBA1, RBM10, PTF1A, CD79A, CASR,
NR0B1, AHDC1, RRM2B, KMT2A, MMAA, AQP2, ZAP70, BCS1L, ATP6V0A4, RFXAP, DNMT3B, PSMB8, SIL1, SERAC1, TCN2, RET, FH, NDUFA12, ADAT3, CIITA, FOXRED1, MED17, FAM111A, SBDS, NDUFS2,
SLC7A7, POLG2, SLC12A1, SCNN1G, SFTPC, CDC6, NDUFA9, LMNA, COL6A2, NDUFB9, PLP1, NNT, NDUFAF3, PEX13, ALG3, DSP, PET100, LYRM4, OCLN, SETBP1, NDUFAF2, NAGS, EARS2, AGPS, CD96,
NDUFAF6, PEX5, VPS33B, ASXL1, NDUFAF1, PTPN11, FLNA, LAMC2, UBE3B, VIPAS39, GALT, AKR1D1, PNP, FAH, STING1, SLC25A15, JAGN1, PTDSS1, CAVIN1, VPS45, NDUFS4, FTO, HOXD13, SAR1B, CYP27B1,
FASTKD2, KCNJ1, MAGEL2, HADHB, ADA, BANF1, MMAB, HSD11B2, SLC4A1, PDX1, BMPR1A, SKIC2, COA5, INSR, TPM3, EPG5, YARS2, AVPR2, CDT1, CLDN16, MECP2, PMM2, BMP4, OCRL, MMACHC,
ATP8B1, KANSL1, HADHA, ALPL, NUBPL, RNU4ATAC, CLCNKA, DHCR7, NDUFS3, MEGF10, FGFR1, ERCC1, ASNS, ETHE1, MC2R, PCCB, SMAD4, CASP8, POLG, SDHA, IRF8, BSND, SLC26A3, NDUFS1, NOTCH2,
IL21R, SCNN1B, UBR1, AIMP1, FIG4, NDUFA2, MPV17, TAFAZZIN, NEXMIF, GPIHBP1, ST3GAL5, ACO2, CPS1, BCAP31, DGUOK, G6PC3, AARS2, ALAD, COX15, COX6B1, SFTPB, BRAF, CYP7B1, NDUFAF5, GNPAT,
LBR, AMER1, SKIC3, BRCA2, COG6, FGD1, ASAH1, HSD3B7, ERCC6, VDR, PCCA, DYNC2I1, NDUFA10, DNM1L, LMBRD1, SUCLA2, PEX12, COX4I2, COG1, GATM, NME1, DCLRE1C, SCNN1A, COL6A1, CD3G,
ACADS, AMACR, ABCA3, TACO1, DDOST, CREBBP, RARS2, NDUFV1, EBP, DHCR24, CBS, SLC17A5, NEUROG3, ZFP57, CYP11B2, TMEM216, KIF7, ELAC2, STAMBP, LCK, SLC5A1, NR3C2, SURF1, NDUFS6, COX14,
ALDOB, MTR, SELENON, DOLK, TCIRG1, TMEM70, SMPD1
